# channel

Organism: Homo sapiens
Source: Harmonizome dataset Phosphosite Textmining Biological Term Annotations
Set type: biological term
Association: protein-biological term associations by occurrence of biological term in abstracts of publications describing phosphosite on protein
Measurement: association by text-mining

Genes (266):
AQP2, ADRB2, KCNN4, PPP1R14A, EEF2K, NTRK2, MSN, PPP1R12A, TRPC3, CAMK2B, NHERF1, KCND2, PLCG1, KCNK18, KCNJ5, TBC1D4, GRM7, SYN1, GRIK2, PLCG2, GABRA1, TRPM6, PRKCB, GABRB3, AQP5,
NTRK1, HNRNPL, CACNB1, ATF4, NFKBIA, LMTK1, SLC24A2, MARCKS, KCNJ1, MCOLN1, PRKAA1, H3-3B, REM1, STAT1, SCNN1G, WNK1, KCNA3, VASP, RHOA, ASIC1, TRPC4, NME2, TRPV1, CACNB2, BAD,
ASIC2, HTR1A, SCN8A, RYR2, KCNC3, PKD2, SCN10A, CREB1, OPRM1, KCNA1, SCNN1B, ENSA, GRIK1, ELK1, AQP1, PRKAA2, KCNC4, SCN5A, SMAD2, STIM1, NME1, GRIA2, TRPC6, YAP1, FYN,
GRIN2A, SLC12A3, GRM1, KCNK2, KCNQ1, CEBPB, TRPM4, KCNJ8, GSK3B, STK11, CLCN3, KCNK3, KCNJ2, VDAC1, STXBP1, MAPK8, PLCL1, LPO, KCNJ12, PLN, SCN4A, KCNH2, SGK1, CYSLTR1, ABCC9,
ABCC8, ITPR1, GPM6A, TRPV4, SCN1B, ASAP1, NFATC2, RPS6KB1, GJB3, MAPK3, KCNE1, HK2, KIF13B, PPP1CA, PRKD1, KCNQ4, TRPV6, HCN4, PRKCG, PPP1R1B, SLC12A5, FXYD1, TRPC5, SRI, GJD2,
KCNC1, KCNMA1, KCNQ2, ANXA1, PRKACA, P2RX2, KCNJ4, CFTR, GABRB1, PLA2G4A, WWTR1, AQP4, PDHA1, KCNK10, CACNG2, CHEK1, GEM, CAMK2D, BEST1, DAPK1, SLC9A3, HCN2, KCNJ13, HVCN1, KCNK9,
RYR1, KCNQ3, GRIA1, SLC1A2, PTK2, CACNA1D, KCNN2, ETV1, RACK1, OPRK1, PTPRE, CACNA1B, JPH2, AQP9, SNAP25, PGAP3, BCL2L1, KCNMB4, GLRB, RGS7, GABBR1, REM2, PECAM1, CNR1, PTPRA,
ITPR3, PRKCA, STAT3, KCNAB2, KCNJ6, TRPM7, MBP, SCN2A, P2RX7, KCNJ10, TP53, GSK3A, GJA8, KRT18, ESR1, PIKFYVE, SRC, GJA1, BCKDHB, GHR, FASN, CNGB1, CAMK2A, CACNA1E, KCNJ16,
KCNN1, AHCYL1, GLRA3, KCNA5, CASR, KCNE2, EEF2, ITPR2, AKAP9, OPRL1, KCNB1, NOS2, FMR1, MINK1, PACS2, CNGA1, KCND3, DNM1L, KCNJ3, DLG4, HTR3A, CLNS1A, KCNE3, KCNJ11, GJC1,
NEDD4L, TRPM8, CABP4, SCNN1A, KCNT1, CNGB3, JUN, CASK, MAPK1, CLIC5, CACNA1H, MIP, MAPK14, KCNA4, GRIN2C, SLC14A2, KCNA2, SMAD3, ORAI1, CACNA1C, WNK4, ASIC3, RRAD, HMGCR, PPP2CA,
GABBR2, KCNIP3, GRIN2B, NOS3, PPP1R1A, CABP1, RGS10, TRPV5, GRM5, AKT1, PTK2B, GRIN1, CALM1, PPP1R2, NEDD4, DLGAP1
